GOBP_POSITIVE_REGULATION_OF_MEIOTIC_CELL_CYCLE
Homo sapiens, MSigDB 2026.2.Hs, GO biological process

positive regulation of meiotic cell cycle

Exact source: GO:0051446

Members (18):
MAPK15, RBM46, CDC25B, NPR2, YTHDC2, PLCB1, MEIOSIN, CDC25C, PRDM9, SIRT2, MEIOC, STRA8, NPM2, RAD51AP1, INSR, OOEP, REDIC1, CDC25A
